peroxisome biogenesis disorder 7A
Xenopus tropicalis, Alliance of Genome Resources disease annotations

A Zellweger syndrome that has material basis in homozygous or compound heterozygous mutation in the PEX26 gene on chromosome 22q11.

Identifier: DOID:0080482
Synonyms: PBD7A; peroxisome biogenesis disorder 7A (Zellweger)
Parent terms: is a peroxisomal biogenesis disorder; is a Zellweger syndrome
Evidence codes: IEA electronic annotation

Associated genes (1):
- pex26 (peroxisomal biogenesis factor 26): implicated via orthology, IEA based on PEX26 (Hsa)
